Organism: Gallus gallus
Source: Gene Ontology annotations
Aspect: cellular component
Evidence codes: IEA electronic annotation

Genes annotated directly (2):
- BRD1 (bromodomain containing 1): part of, IEA
- KAT7 (lysine acetyltransferase 7): part of, IEA

GO term: histone H3-K14 acetyltransferase complex
A protein complex that can catalyze the acetylation of lysine at position 14 in histone H3.
Identifier: GO:0036409
Synonyms: H3-K14 histone acetyltransferase complex; histone acetyltransferase complex (H3-K14 specific); histone H3 Lys 14 (H3K14) acetyltransferase complex; histone H3K14 acetyltransferase complex
Parent terms: is a H3 histone acetyltransferase complex; is a nuclear protein-containing complex
